Organism: Homo sapiens
Source: miEAA, GO Annotations indirect mature

microRNAs (26):
hsa-miR-1266-5p, hsa-miR-1288-3p, hsa-miR-144-5p, hsa-miR-211-3p, hsa-miR-224-3p, hsa-miR-30a-3p, hsa-miR-30a-5p, hsa-miR-30d-3p, hsa-miR-30e-3p, hsa-miR-3199, hsa-miR-335-3p, hsa-miR-3664-3p, hsa-miR-4270, hsa-miR-4328, hsa-miR-4441, hsa-miR-4518, hsa-miR-4666b, hsa-miR-4694-3p, hsa-miR-500b-3p, hsa-miR-5011-3p, hsa-miR-522-3p, hsa-miR-660-5p, hsa-miR-6754-5p, hsa-miR-6843-3p, hsa-miR-6848-3p,
hsa-miR-8052

microRNA set: enkephalin processing (GO:0034230)
